Organism: Danio rerio
Source: Alliance of Genome Resources disease annotations
Evidence codes: IEA electronic annotation

Associated genes (1):
- cox20 (cytochrome c oxidase assembly factor COX20): implicated via orthology, IEA based on COX20 (Hsa)

Disease: mitochondrial complex IV deficiency nuclear type 11
A COX deficiency, benign infantile mitochondrial myopathy that has material basis in homozygous mutation in the COX20 gene on chromosome 1q44.
Identifier: DOID:0070497
Synonyms: COX20-RELATED CONDITION; MC4DN11
Parent terms: is a autosomal recessive disease; is a COX deficiency, benign infantile mitochondrial myopathy
